Organism: Mus musculus
Source: Alliance of Genome Resources disease annotations
Evidence codes: IEA electronic annotation

Associated genes (1):
- Gsn (gelsolin): marker via orthology, IEA based on GSN (Hsa)

Disease: gas gangrene
A commensal bacterial infectious disease that results in infection, located in muscle tissue, has material basis in Clostridium perfringens, which produce gas that becomes trapped in the infected tissue. Gas gangrene usually develops after injuries or surgery. The infection has symptom large blisters, has symptom pain in the infected area, has symptom myonecrosis, has symptom gas production, and has symptom sepsis.
Identifier: DOID:9159
Synonyms: gas bacillus infection; gas gangrenes; myonecrosis
Parent terms: is a commensal bacterial infectious disease; is a muscle tissue disease; is a Clostridium Infections
